Compounds and their targets, DGIdb
Organism: Homo sapiens
Each line gives the genes, then the name.

RXFP1 (agonist; GuideToPharmacology); RXFP2 (agonist; GuideToPharmacology) -> INSL3
RXFP1 (agonist; GuideToPharmacology); RXFP2 (agonist; GuideToPharmacology) -> TAMRLX
RXFP1 (agonist; GuideToPharmacology); RXFP2 (agonist; GuideToPharmacology); RXFP3 (agonist; GuideToPharmacology) -> RELAXIN
RXFP1 (agonist; GuideToPharmacology); RXFP2 (inhibitor; GuideToPharmacology) -> A(4-24)(B7-24)H2
RXFP1 (inhibitor; GuideToPharmacology) -> B-R13/17K H2 RELAXIN
RXFP1 (modulator; GuideToPharmacology) -> ML290
RXFP2 (agonist; GuideToPharmacology) -> COMPOUND 6641
RXFP2 (agonist; GuideToPharmacology) -> [125I]INSL3 (HUMAN)
RXFP2 (agonist; GuideToPharmacology) -> NANOLUC-INSL3
RXFP2 (agonist; GuideToPharmacology) -> EUROPIUM-LABELLED INSL3
RXFP2 (agonist; GuideToPharmacology) -> INSL3 [A(5-26):B(7-27)]
RXFP2 (agonist; GuideToPharmacology); RXFP1 (agonist; GuideToPharmacology) -> [33P]RELAXIN (HUMAN)
RXFP2 (agonist; GuideToPharmacology); RXFP1 (agonist; GuideToPharmacology) -> RELAXIN-1
RXFP2 (inhibitor; GuideToPharmacology) -> INSL3 B CHAIN DIMER ANALOGUE 8
RXFP2 (inhibitor; GuideToPharmacology) -> CYCLIC INSL3 B-CHAIN ANALOGUE 6
RXFP2 (inhibitor; GuideToPharmacology) -> (DES 1-8) A-CHAIN INSL3 ANALOGUE
RXFP2 (inhibitor; GuideToPharmacology) -> A(9-26)INSL3
RXFP2 (inhibitor; GuideToPharmacology) -> A(C10/15S)INSL3
RXFP2 (inhibitor; GuideToPharmacology) -> INSL3 B-CHAIN ANALOGUE
RXFP2 (inhibitor; GuideToPharmacology) -> A(10-24)INSL3
RXFP2 (inhibitor; GuideToPharmacology) -> RLF-(A11-B10)-ISOPEPTIDE AMIDEA26 (XA11-B10)
RXFP2 (inhibitor; GuideToPharmacology) -> A(δ10/15C)INSL3
RXFP3 (agonist, inhibitor; GuideToPharmacology); RXFP4 (inhibitor; GuideToPharmacology) -> R3(Bδ23-27)R/I5 CHIMERIC PEPTIDE
RXFP3 (agonist; GuideToPharmacology) -> [G(B24)S]R3/I5
RXFP3 (agonist; GuideToPharmacology) -> RELAXIN-3 B CHAIN DIMER
RXFP3 (agonist; GuideToPharmacology) -> B1-27
RXFP3 (agonist; GuideToPharmacology) -> DOTA/EU RELAXIN-3
RXFP3 (agonist; GuideToPharmacology) -> H3 AC-B10-27(13-17 HC)
RXFP3 (agonist; GuideToPharmacology) -> R3/I5- SMBIT
RXFP3 (agonist; GuideToPharmacology) -> H3 14S18 STAPLED B-CHAIN
RXFP3 (agonist; GuideToPharmacology); RXFP4 (agonist; GuideToPharmacology) -> MINIMISED RELAXIN-3 ANALOGUE 2
RXFP3 (agonist; GuideToPharmacology); RXFP4 (agonist; GuideToPharmacology) -> NANOLUC R3/I5 CHIMERA
RXFP3 (agonist; GuideToPharmacology); RXFP4 (agonist; GuideToPharmacology) -> R3/I5
RXFP3 (agonist; GuideToPharmacology); RXFP4 (agonist; GuideToPharmacology) -> WNN0109-C011
RXFP3 (inhibitor; GuideToPharmacology) -> R3 B1-22R
RXFP3 (inhibitor; GuideToPharmacology) -> EUROPIUM-LABELLED R3(B1-22R)
RXFP3 (inhibitor; GuideToPharmacology) -> RLX-33
RXFP3 (modulator; GuideToPharmacology) -> 135PAM1
RXFP4 (GuideToPharmacology) -> EUROPIUM-LABELLED INSL5
RXFP4 (agonist; GuideToPharmacology) -> JK1
